Rio Bravo virus envelope protein
Homo sapiens, Enrichr library Virus-Host PPI P-HIPSTer 2020

Set type: human proteins that interact, or are predicted to interact, with a virus or viral protein
Resource: http://phipster.org/

Genes (76):
- APP (amyloid beta precursor protein)
- ARHGEF4 (Rho guanine nucleotide exchange factor 4)
- ARRB2 (arrestin beta 2)
- ATM (ATM serine/threonine kinase)
- B2M (beta-2-microglobulin)
- BAG3 (BAG cochaperone 3)
- BRCA1 (BRCA1 DNA repair associated)
- CD101 (CD101 molecule)
- CD244 (CD244 molecule)
- CD4 (CD4 molecule)
- CD8A (CD8 subunit alpha)
- CD8B (CD8 subunit beta)
- CDH1 (cadherin 1)
- CSNK2A1 (casein kinase 2 alpha 1)
- CTLA4 (cytotoxic T-lymphocyte associated protein 4)
- CUL1 (cullin 1)
- CUL3 (cullin 3)
- EGFR (epidermal growth factor receptor)
- ELAVL1 (ELAV like RNA binding protein 1)
- EP300 (EP300 lysine acetyltransferase)
- ESR1 (estrogen receptor 1)
- EZR (ezrin)
- FASLG (Fas ligand)
- FLNA (filamin A)
- FN1 (fibronectin 1)
- GPA33 (glycoprotein A33)
- GRB2 (growth factor receptor bound protein 2)
- H2BC21 (H2B clustered histone 21)
- HAPLN1 (hyaluronan and proteoglycan link protein 1)
- HAPLN2 (hyaluronan and proteoglycan link protein 2)
- HSP90AB1 (heat shock protein 90 alpha family class B member 1)
- HSPA4 (heat shock protein family A (Hsp70) member 4)
- ICOS (inducible T cell costimulator)
- IGSF8 (immunoglobulin superfamily member 8)
- IGSF9 (immunoglobulin superfamily member 9)
- ITGA4 (integrin subunit alpha 4)
- ITGB1 (integrin subunit beta 1)
- KIR2DL3 (killer cell immunoglobulin like receptor, two Ig domains and long cytoplasmic tail 3)
- KIR3DS1 (killer cell immunoglobulin like receptor, three Ig domains and short cytoplasmic tail 1)
- LILRB1 (leukocyte immunoglobulin like receptor B1)
- LILRB2 (leukocyte immunoglobulin like receptor B2)
- MPZ (myelin protein zero)
- MPZL1 (myelin protein zero like 1)
- MPZL3 (myelin protein zero like 3)
- MSN (moesin)
- NCAN (neurocan)
- NPM1 (nucleophosmin 1)
- PFAS (phosphoribosylformylglycinamidine synthase)
- PRKAA1 (protein kinase AMP-activated catalytic subunit alpha 1)
- PSMD4 (proteasome 26S subunit ubiquitin receptor, non-ATPase 4)
- SCN2B (sodium voltage-gated channel beta subunit 2)
- SFN (stratifin)
- SIRPB2 (signal regulatory protein beta 2)
- SMAD3 (SMAD family member 3)
- SQSTM1 (sequestosome 1)
- SRC (SRC proto-oncogene, non-receptor tyrosine kinase)
- SRPK2 (SRSF protein kinase 2)
- STAT1 (signal transducer and activator of transcription 1)
- STAT3 (signal transducer and activator of transcription 3)
- TAPBP (TAP binding protein)
- TP53 (tumor protein p53)
- TREM2 (triggering receptor expressed on myeloid cells 2)
- TRGV3 (T cell receptor gamma variable 3)
- TTN (titin)
- UBC (ubiquitin C)
- UBD (ubiquitin like modifier D)
- VARS1 (valyl-tRNA synthetase 1)
- VCAM1 (vascular cell adhesion molecule 1)
- VPREB3 (V-set pre-B cell surrogate light chain 3)
- VSTM4 (V-set and transmembrane domain containing 4)
- YWHAB (tyrosine 3-monooxygenase/tryptophan 5-monooxygenase activation protein beta)
- YWHAE (tyrosine 3-monooxygenase/tryptophan 5-monooxygenase activation protein epsilon)
- YWHAG (tyrosine 3-monooxygenase/tryptophan 5-monooxygenase activation protein gamma)
- YWHAH (tyrosine 3-monooxygenase/tryptophan 5-monooxygenase activation protein eta)
- YWHAQ (tyrosine 3-monooxygenase/tryptophan 5-monooxygenase activation protein theta)
- YWHAZ (tyrosine 3-monooxygenase/tryptophan 5-monooxygenase activation protein zeta)
